Structure: lens cortex
Species: Mus musculus
Database: Alliance of Genome Resources curated wild-type expression
Identifier: EMAPA:38270
Parent terms: part of lens
Child terms with annotated genes: lens inner cortex (5); lens outer cortex (5)
Aspect: anatomical structure

Genes expressed here (5):
- Aqp3 (aquaporin 3): (TS28, immunohistochemistry) PMID:38354944
- Aqp5 (aquaporin 5): (TS27, immunohistochemistry) PMID:38354944; (TS28, immunohistochemistry) PMID:38354944; 1 more
- Mip (major intrinsic protein of lens fiber): (TS28, immunohistochemistry) PMID:38354944; (TS24, immunohistochemistry) PMID:38354944; 1 more
- Piezo1 (piezo-type mechanosensitive ion channel component 1): (TS24, immunohistochemistry) PMID:42628829
- Piezo2 (piezo-type mechanosensitive ion channel component 2): (TS24, immunohistochemistry) PMID:42628829
